# diphosphoinositol polyphosphate catabolic process

Organism: Aspergillus nidulans FGSC A4
Source: Gene Ontology annotations
Aspect: biological process
Evidence codes: IBA biological aspect of ancestor

The chemical reactions and pathways resulting in the breakdown of a diphosphoinositol polyphosphate, 1,2,3,4,5,6-cyclohexanehexol with one or more diphosphate groups and multiple monophosphate groups attached.

Genes annotated directly (1):
- ANIA_06251 (polyphosphatase DDP1): involved in, IBA

Identifier: GO:0071544
Synonyms: diphosphoinositol polyphosphate breakdown; diphosphoinositol polyphosphate catabolism; diphosphoinositol polyphosphate degradation
Parent terms: is a diphosphoinositol polyphosphate metabolic process; is a inositol phosphate catabolic process
